Organism: Mus musculus
Source: MSigDB 2026.2.Mm, Mammalian Phenotype Ontology

Members (47):
Rpgrip1l, Fut8, Sh3pxd2a, Cfap53, Hgf, Trim37, Coro1c, Mybphl, Rb1, Slc20a1, Mtf1, Actn4, Prrc2b, Capza2, Jak1, Jarid2, Ehbp1l1, Smg9, Met, Med1, Spta1, Dbn1, Map2k4, Adcy9, 4933434E20Rik,
Setd5, Kifbp, H13, Creld2, Ssr2, Tcf7l2, Rundc1, Gas2l2, Acvrl1, Myh10, Zmynd11, Atp11a, Brd2, Pthlh, Exoc3l2, Foxp3, Nxn, Cyp11a1, Npc1, Hspg2, Xpnpep1, Gnmt

Set: MP_DILATED_LIVER_SINUSOIDAL_SPACE
the luminal space of one or more liver sinusoids is increased in volume or area
Exact source: MP:0000602
